GO term: vacuole inheritance
Species: Aspergillus nidulans FGSC A4
Database: Gene Ontology annotations
Description: The distribution of vacuoles into daughter cells after mitosis or meiosis, mediated by interactions between vacuoles and the cytoskeleton.
Identifier: GO:0000011
Parent terms: is a vacuole organization; is a organelle inheritance
Aspect: biological process
Evidence codes: IBA biological aspect of ancestor; IEA electronic annotation

Genes annotated directly (1):
- ANIA_05857 (putative phospholipid metabolism enzyme regulator): involved in, IBA

Genes annotated directly: involved in, IEA (5):
acnA, ANIA_06531, kfsA, ste20, vac8
